Organism: Macaca mulatta
Source: Gene Ontology annotations
Aspect: biological process
Evidence codes: IBA biological aspect of ancestor; IEA electronic annotation

Genes annotated directly (2):
- AGXT (alanine--glyoxylate aminotransferase): involved in, IBA; IEA
- AGXT2 (alanine--glyoxylate aminotransferase 2): involved in, IBA; IEA

GO term: glyoxylate catabolic process
The chemical reactions and pathways resulting in the breakdown of glyoxylate, the anion of glyoxylic acid, HOC-COOH.
Identifier: GO:0009436
Synonyms: glyoxylate breakdown; glyoxylate catabolism; glyoxylate degradation
Parent terms: is a aldehyde catabolic process; is a glyoxylate metabolic process; is a monocarboxylic acid catabolic process
